GO term: histidine-tRNA ligase activity
Species: Nakaseomyces glabratus CBS 138
Database: Gene Ontology annotations
Description: Catalysis of the reaction: ATP + L-histidine + tRNA(His) = AMP + diphosphate + L-histidyl-tRNA(His).
Identifier: GO:0004821
Synonyms: histidyl-tRNA synthetase activity
Parent terms: is a aminoacyl-tRNA ligase activity
Aspect: molecular function
Evidence codes: IEA electronic annotation

Genes annotated directly (1):
- CAGL0K05313g: enables, IEA
